Organism: Mus musculus
Source: miEAA, GO Annotations indirect mature

microRNAs (6):
mmu-miR-17-5p, mmu-miR-381-3p, mmu-miR-467f, mmu-miR-539-3p, mmu-miR-669b-5p, mmu-miR-669m-3p

microRNA set: phosphatidylethanolamine transfer activity (GO:1904121)
